Set: phosphatidylinositol metabolic process (GO:0046488)
Species: Caenorhabditis elegans
Database: WormEnrichr library GO Biological Process 2018
Set type: genes annotated to a Gene Ontology biological process

Genes (28):
- mtm-3 (Phosphatidylinositol-3,5-bisphosphate 3-phosphatase MTMR3)
- ipla-1 (Intracellular phospholipase A1)
- ipp-5 (inositol-polyphosphate 5-phosphatase;putative type I inositol 1,4,5-trisphosphate 5-phosphatase)
- ppk-3 (1-phosphatidylinositol-3-phosphate 5-kinase)
- sacm-1L (Phosphatidylinositol-3-phosphatase SAC1)
- unc-26 (Synaptojanin)
- inpp-1 (Inositol polyphosphate-related phosphatase domain-containing protein)
- vps-34 (Phosphatidylinositol 3-kinase catalytic subunit type 3)
- inpp-5K (Inositol polyphosphate 5-phosphatase)
- sac-2 (Inositol phosphatase domain-containing protein;SAC domain-containing protein)
- aap-1 (SH2 domain-containing protein)
- piki-1 (Phosphatidylinositol 3-kinase piki-1)
- ocrl-1 (Rho-GAP domain-containing protein)
- vacl-14 (Protein VAC14 homolog)
- pgap-1 (GPI inositol-deacylase)
- pifk-1A (1-phosphatidylinositol 4-kinase;PhosphoInositide Four Kinase (PI-4 Kinase))
- ZC8.6 (Phosphatidylinositol 4-kinase type 2)
- mtm-6 (Phosphatidylinositol-3,5-bisphosphate 3-phosphatase MTMR6;phosphatidylinositol-3,5-bisphosphate 3-phosphatase)
- pisy-1 (CDP-diacylglycerol--inositol 3-phosphatidyltransferase)
- pifk-1B (Phosphatidylinositol 4-kinase beta)
- bus-18 (Lysophosphatidylinositol acyltransferase 10)
- mboa-7 (Membrane-bound acylglycerophosphatidylinositol O-acyltransferase mboa-7)
- daf-18 (Phosphatidylinositol 3,4,5-trisphosphate 3-phosphatase and dual-specificity protein phosphatase daf-18)
- C56A3.8 (Phosphatidylinositol 4-kinase type 2)
- acl-9 (Phospholipid/glycerol acyltransferase domain-containing protein)
- acl-8 (Phospholipid/glycerol acyltransferase domain-containing protein)
- age-1 (Phosphatidylinositol 3-kinase age-1)
- ttc-7 (TPR_REGION domain-containing protein;Tetratricopeptide repeat protein 7 N-terminal domain-containing protein)
